Organism: Homo sapiens
Source: Gene Ontology annotations
Aspect: biological process
Evidence codes: IEA electronic annotation; ISS sequence or structural similarity

Genes annotated directly (1):
- APOE (apolipoprotein E): involved in, ISS; IEA

Further genes annotated to more specific terms (1):
- STARD4 (StAR related lipid transfer domain containing 4)

GO term: lipid transport involved in lipid storage
The directed movement of lipids into cells that is part of their accumulation and maintenance.
Identifier: GO:0010877
Parent terms: is a lipid transport; part of lipid storage
Child terms with annotated genes: cholesterol transport involved in cholesterol storage (1)
